# muscle cell migration

Organism: Mus musculus
Source: Gene Ontology annotations
Aspect: biological process
Evidence codes: IMP mutant phenotype; ISS sequence or structural similarity

The orderly movement of a muscle cell from one site to another, often during the development of a multicellular organism.

Genes annotated directly (2):
- Tcp11l2 (t-complex 11 (mouse) like 2): involved in, ISS
- Met (met proto-oncogene, receptor tyrosine kinase): acts upstream of or within, IMP (occurs in trunk somite) PMID:7651534; IMP (occurs in limb) PMID:7651534

Further genes annotated to more specific terms (29):
Itgb3, Plau, Mir504, Pdgfrb, Akirin1, Plat, Prnp, Zfp950, Grb10, Megf10, Net1, Naca, Ddit3, Bin3, Six4, Rock1, Smo, Mstn, Plekho1, Ddr1, Anxa1, Ccn3, Six1, Thbs4, Kcnn4,
Enpp1, Itgb1bp1, Arpc5, Parva

Identifier: GO:0014812
Parent terms: is a cell migration
Child terms with annotated genes: smooth muscle cell migration (15); myoblast migration (14)
